# pyuria

Organism: Homo sapiens
Source: Harmonizome dataset DISEASES Text-mining Gene-Disease Association Evidence Scores
Set type: disease
Association: gene-disease associations from automated text-mining of biomedical literature
Measurement: association by text-mining

Genes (53):
- CRP (C-reactive protein)
- BCKDHA (branched chain keto acid dehydrogenase E1 subunit alpha)
- PLEK2 (pleckstrin 2)
- ALB (albumin)
- LCN2 (lipocalin 2)
- LARS1 (leucyl-tRNA synthetase 1)
- XCR1 (X-C motif chemokine receptor 1)
- MN1 (MN1 proto-oncogene, transcriptional regulator)
- CXCL8 (C-X-C motif chemokine ligand 8)
- RNF112 (ring finger protein 112)
- FYB1 (FYN binding protein 1)
- ZNF135 (zinc finger protein 135)
- SCG5 (secretogranin V)
- FPR1 (formyl peptide receptor 1)
- CAT (catalase)
- SERPINA2 (serpin family A member 2 (gene/pseudogene))
- ABCA3 (ATP binding cassette subfamily A member 3)
- DYNLT1 (dynein light chain Tctex-type 1)
- MEGF6 (multiple EGF like domains 6)
- CNTN5 (contactin 5)
- KIR2DL3 (killer cell immunoglobulin like receptor, two Ig domains and long cytoplasmic tail 3)
- KLK3 (kallikrein related peptidase 3)
- CASK (calcium/calmodulin dependent serine protein kinase)
- CD79A (CD79a molecule)
- KIR2DL1 (killer cell immunoglobulin like receptor, two Ig domains and long cytoplasmic tail 1)
- TNFRSF21 (TNF receptor superfamily member 21)
- CNTN2 (contactin 2)
- IL1B (interleukin 1 beta)
- SULT2B1 (sulfotransferase family 2B member 1)
- MRAP (melanocortin 2 receptor accessory protein)
- GUSB (glucuronidase beta)
- B2M (beta-2-microglobulin)
- HSF4 (heat shock transcription factor 4)
- OR10K2 (olfactory receptor family 10 subfamily K member 2)
- LYZ (lysozyme)
- LTF (lactotransferrin)
- AMBP (alpha-1-microglobulin/bikunin precursor)
- AGXT (alanine--glyoxylate aminotransferase)
- LGALS7 (galectin 7)
- UMOD (uromodulin)
- CXCR1 (C-X-C motif chemokine receptor 1)
- TES (testin LIM domain protein)
- WDFY2 (WD repeat and FYVE domain containing 2)
- IL6 (interleukin 6)
- CCR1 (C-C motif chemokine receptor 1)
- ALPG (alkaline phosphatase, germ cell)
- ALPP (alkaline phosphatase, placental)
- ALPL (alkaline phosphatase, biomineralization associated)
- HRH2 (histamine receptor H2)
- IL1A (interleukin 1 alpha)
- CX3CR1 (C-X3-C motif chemokine receptor 1)
- CD4 (CD4 molecule)
- SOX9 (SRY-box transcription factor 9)
